Organism: Xenopus tropicalis
Source: Gene Ontology annotations
Aspect: biological process
Evidence codes: IEA electronic annotation

Genes annotated directly (1):
- akap12 (A-kinase anchoring protein 12): acts upstream of or within, IEA

GO term: regulation of protein kinase C signaling
Any process that modulates the frequency, rate, or extent of a series of reactions, mediated by the intracellular serine/threonine kinase protein kinase C, which occurs as a result of a single trigger reaction or compound.
Identifier: GO:0090036
Parent terms: is a regulation of intracellular signal transduction
Regulates: regulates protein kinase C signaling
